Organism: Homo sapiens
Source: PathWhiz, Enrichment Map gene sets

Genes (29):
crr, eno, fbaA, fbaB, FBP1, gapA, GDPD4, glpA, glpB, glpC, glpF, glpK, glpQ, glpT, GNAS, gpmA, gpmI, pfkB, PFKM, pgi, ppsA, PRKG1, ptsG, ptsH, pykA,
pykF, tpiA, ybhA, yggF

Pathway: Glycerol Metabolism II
Identifier: PW000915
